LB996-RCC
Homo sapiens, Harmonizome dataset Sanger Dependency Map Cancer Cell Line Proteomics

Link: https://cellmodelpassports.sanger.ac.uk/passports/SIDM00180
Set type: cell line
Association: gene-cell line associations by differential expression of genes across cell lines
Measurement: protein expression by mass spectrometry

Higher abundance (100):
SPTBN1 COL1A2 ARF6 HLA-H ARVCF BLM PRMT1 ALG1 KLHL7 ECI1 DLGAP5 CSNK1E BAZ1A STAT3 UGT1A6 SEC61A1 SAR1A ROR1 CRYZ ALDH6A1 TAB1 GCNT3 ASB6 AKR1B1 AKR1D1
PCCB PGM1 ARF5 NAGLU NAT14 ATP2C1 RPL18A GLYR1 EARS2 POLR3A LAMTOR3 SOD2 PTPRJ MGLL TAF9B PTGIS RAB21 MCCC1 PRKAG1 RCN1 IL18R1 TSFM ANXA4 BCAM HTATIP2
VAV2 ANO1 SYNGR2 DHCR24 NME3 SHMT2 SPTAN1 MBOAT7 ARL1 ADCY9 PARD6B FCRLA GLS ALDH9A1 HLA-C TGM2 CYBA NNMT PDXK RAB35 ASPH AP2B1 SUPT4H1 ERGIC1 SDF4
SYPL1 SLC35F6 GNAI1 CISD3 EHHADH C12orf75 LACTB2 MTG1 PSPH HEBP1 ALDH2 TMLHE SORCS2 MAP3K7 HIBADH UBAC2 PRDX3 SYNM NOVA2 ADAM10 ITM2B SUN5 SH2D3C CPT2 CSNK2A2

Lower abundance (98):
- ABCB7 (ATP binding cassette subfamily B member 7)
- ACSM3 (acyl-CoA synthetase medium chain family member 3)
- AFG2A (AAA ATPase AFG2A)
- AIM2 (absent in melanoma 2)
- ALOX15B (arachidonate 15-lipoxygenase type B)
- ASF1A (anti-silencing function 1A histone chaperone)
- ATP1A2 (ATPase Na+/K+ transporting subunit alpha 2)
- ATRN (attractin)
- C19orf53 (chromosome 19 open reading frame 53)
- C5orf22 (chromosome 5 open reading frame 22)
- C8orf82 (chromosome 8 open reading frame 82)
- CCDC134 (coiled-coil domain containing 134)
- CDK16 (cyclin dependent kinase 16)
- CELSR1 (cadherin EGF LAG seven-pass G-type receptor 1)
- CEP295NL (CEP295 N-terminal like)
- CHRAC1 (chromatin accessibility complex subunit 1)
- COA4 (cytochrome c oxidase assembly factor 4 homolog)
- CPSF2 (cleavage and polyadenylation specific factor 2)
- CPSF3 (cleavage and polyadenylation specific factor 3)
- CSTF2 (cleavage stimulation factor subunit 2)
- CXXC1 (CXXC finger protein 1)
- DDX51 (DEAD-box helicase 51)
- DIP2A (DIP2 acetate--CoA ligase A)
- DPF2 (double PHD fingers 2)
- ECSIT (ECSIT signaling integrator)
- EXOSC10 (exosome component 10)
- EXOSC4 (exosome component 4)
- EXOSC5 (exosome component 5)
- FADD (Fas associated via death domain)
- FAM162A (family with sequence similarity 162 member A)
- FGF11 (fibroblast growth factor 11)
- FOXK2 (forkhead box K2)
- GAPDHS (glyceraldehyde-3-phosphate dehydrogenase, spermatogenic)
- GGA3 (golgi associated, gamma adaptin ear containing, ARF binding protein 3)
- GID8 (GID complex subunit 8 homolog)
- GMDS (GDP-mannose 4,6-dehydratase)
- GPALPP1 (GPALPP motifs containing 1)
- GPATCH8 (G-patch domain containing 8)
- GPR35 (G protein-coupled receptor 35)
- GSTA3 (glutathione S-transferase alpha 3)
- GTPBP1 (GTP binding protein 1)
- HAX1 (HCLS1 associated protein X-1)
- HIGD2A (HIG1 hypoxia inducible domain family member 2A)
- IK (IK cytokine)
- INIP (INTS3 and NABP interacting protein)
- INTS3 (integrator complex subunit 3)
- IRF2BP2 (interferon regulatory factor 2 binding protein 2)
- KIF4A (kinesin family member 4A)
- KPNA1 (karyopherin subunit alpha 1)
- LZIC (leucine zipper and CTNNBIP1 domain containing)
- MAEA (macrophage erythroblast attacher, E3 ubiquitin ligase)
- MAP2K2 (mitogen-activated protein kinase kinase 2)
- MASTL (microtubule associated serine/threonine kinase like)
- MCUR1 (mitochondrial calcium uniporter regulator 1)
- MEAF6 (MYST/Esa1 associated factor 6)
- MLLT11 (MLLT11 transcription factor 7 cofactor)
- MRFAP1 (Morf4 family associated protein 1)
- MRPL55 (mitochondrial ribosomal protein L55)
- MYO7A (myosin VIIA)
- NCAM1 (neural cell adhesion molecule 1)
- NOP10 (NOP10 ribonucleoprotein)
- NSMCE2 (NSE2 SUMO ligase component of SMC5/6 complex)
- NUP50 (nucleoporin 50)
- ORC3 (origin recognition complex subunit 3)
- PHF5A (PHD finger protein 5A)
- POGZ (pogo transposable element derived with ZNF domain)
- POLDIP3 (DNA polymerase delta interacting protein 3)
- POLG2 (DNA polymerase gamma 2, accessory subunit)
- POLR2A (RNA polymerase II subunit A)
- POLR2E (RNA polymerase II, I and III subunit E)
- PPP4R2 (protein phosphatase 4 regulatory subunit 2)
- PRPF3 (pre-mRNA processing factor 3)
- PRPF4 (pre-mRNA splicing tri-snRNP complex factor PRPF4)
- PRPF6 (pre-mRNA processing factor 6)
- PTPRG (protein tyrosine phosphatase receptor type G)
- RRP36 (ribosomal RNA processing 36)
- RRP9 (ribosomal RNA processing 9, U3 small nucleolar RNA binding protein)
- SF3A1 (splicing factor 3a subunit 1)
- SF3A3 (splicing factor 3a subunit 3)
- SF3B5 (splicing factor 3b subunit 5)
- SLC25A15 (solute carrier family 25 member 15)
- SMARCD2 (SWI/SNF related BAF chromatin remodeling complex subunit D2)
- SMURF1 (SMAD specific E3 ubiquitin protein ligase 1)
- SNRPB2 (small nuclear ribonucleoprotein polypeptide B2)
- SNRPF (small nuclear ribonucleoprotein polypeptide F)
- SNX33 (sorting nexin 33)
- SRSF10 (serine and arginine rich splicing factor 10)
- STARD7 (StAR related lipid transfer domain containing 7)
- SUPT5H (SPT5 homolog, DSIF elongation factor subunit)
- SYMPK (symplekin scaffold protein)
- THOC5 (THO complex subunit 5)
- TIMMDC1 (translocase of inner mitochondrial membrane domain containing 1)
- TOX4 (TOX high mobility group box family member 4)
- TSEN34 (tRNA splicing endonuclease subunit 34)
- UBE2Q1 (ubiquitin conjugating enzyme E2 Q1)
- WDHD1 (WD repeat and HMG-box DNA binding protein 1)
- YTHDC1 (YTH N6-methyladenosine RNA binding protein C1)
- ZNF609 (zinc finger protein 609)
